GO term: phosphatidylinositol metabolic process
Species: Schizosaccharomyces pombe
Database: Gene Ontology annotations
Description: The chemical reactions and pathways involving phosphatidylinositol, any glycophospholipid in which a sn-glycerol 3-phosphate residue is esterified to the 1-hydroxyl group of 1D-myo-inositol.
Identifier: GO:0046488
Synonyms: phosphatidylinositol metabolism; phosphoinositide metabolic process; phosphoinositide metabolism; PtdIns metabolic process; PtdIns metabolism
Parent terms: is a glycerophospholipid metabolic process
Child terms with annotated genes: phosphatidylinositol biosynthetic process (5); phosphatidylinositol acyl-chain remodeling (1); phosphatidylinositol dephosphorylation (8)
Aspect: biological process
Evidence codes: IC inferred by curator; IDA direct assay; IEA electronic annotation; ISO sequence orthology

Genes annotated directly (8):
- vac7 (protein vac7): involved in, ISO
- inp53 (inositol polyphosphate phosphatase): involved in, IC; IEA
- fig4 (inositol polyphosphate phosphatase): involved in, IC
- syj2 (inositol-1,4,5-trisphosphate 5-phosphatase 2): involved in, ISO; IEA
- syj1 (inositol-1,4,5-trisphosphate 5-phosphatase 1): involved in, IDA PMID:15316017; IEA
- fab1 (1-phosphatidylinositol-3-phosphate 5-kinase Fab1): involved in, IEA
- pld1 (phospholipase D Pld1): involved in, IDA PMID:20579106
- its3 (1-phosphatidylinositol-4-phosphate 5-kinase): involved in, IEA

Further genes annotated to more specific terms (10):
sac11, sac12, ymr1, atg6, mlg1, vac14, tol1, kcs1, ipk1, pis1
